Relations of Homo sapiens SPIN1 in curated interaction databases, through Pathway Commons

SPIN1 interacts with AGO3 (IntAct/BioGRID) [PMID 19167051]; ARRB1 (IntAct/BioGRID) [PMID 17620599]; ARRB2 (IntAct/BioGRID) [PMID 17620599]; BAG3 (BioGRID) [PMID 23824909]; BAP1 (BioGRID) [PMID 35446349]; BCLAF1 (BioGRID) [PMID 26186194]; CASS4 (IntAct) [PMID 31413325]; CD274 (BioGRID) [PMID 36376293]; CDY2A (IntAct/BioGRID) [PMID 24981860]; CDY2B (IntAct/BioGRID) [PMID 24981860]; CGGBP1 (IntAct/BioGRID) [PMID 26186194, 28514442, 33961781]; CHMP4C (BioGRID) [PMID 31586073]; CIC (BioGRID) [PMID 29844126]; COLEC10 (HPRD) [PMID 16236267]; CRBN (BioGRID) [PMID 26990986]; CTBP1 (IntAct) [PMID 31041561]; CUEDC1 (BioGRID) [PMID 33961781]; CYLD (BioGRID) [PMID 27591049]; DDX42 (BioGRID) [PMID 24981860]; DEFB107A (BioGRID) [PMID 33961781]; DEFB107B (BioGRID) [PMID 33961781]; DOK2 (IntAct/BioGRID) [PMID 31980649]; DUSP8 (BioGRID) [PMID 27432908]; DUXAP10 (BioGRID) [PMID 33961781]; E2F4 (BioGRID) [PMID 35253629].
SPIN1 interacts with EIF1AX (BioGRID) [PMID 33961781]; EIF4A3 (BioGRID) [PMID 23084401]; EIF5A (BioGRID) [PMID 24981860]; ELAVL1 (BioGRID) [PMID 19322201]; FZR1 (BioGRID) [PMID 33306668]; GAN (BioGRID) [PMID 26460568]; GBA1 (BioGRID) [PMID 34644545]; GRK5 (BioGRID) [PMID 22952844]; H2BC21 (BioGRID) [PMID 35271311]; H3-3A (BioGRID) [PMID 36089195]; H3-3B (BioGRID) [PMID 36089195]; H3C1 (BioGRID) [PMID 26527279]; H3C10 (BioGRID) [PMID 26527279]; H3C11 (BioGRID) [PMID 26527279]; H3C12 (BioGRID) [PMID 26527279]; H3C13 (BioGRID) [PMID 29104064]; H3C14 (BioGRID) [PMID 29104064]; H3C15 (BioGRID) [PMID 29104064]; H3C2 (BioGRID) [PMID 26527279]; H3C3 (BioGRID) [PMID 26527279]; H3C4 (BioGRID) [PMID 26527279]; H3C6 (BioGRID) [PMID 26527279]; H3C7 (BioGRID) [PMID 26527279]; H3C8 (BioGRID) [PMID 26527279]; HMGB1 (IntAct/BioGRID) [PMID 31694235].
SPIN1 interacts with HNRNPH1 (BioGRID) [PMID 26760575]; HNRNPL (BioGRID) [PMID 28611215]; HSD17B10 (IntAct/BioGRID) [PMID 29128334]; HSPB1 (IntAct/BioGRID) [PMID 25277244]; KIF14 (BioGRID) [PMID 31586073]; LATS1 (BioGRID) [PMID 35941108]; LRRK2 (IntAct) [PMID 24947832]; MAGOH (BioGRID) [PMID 23084401]; MAPT (IntAct) [PMID 35063084]; MCM2 (BioGRID) [PMID 26186194]; NDUFAF8 (BioGRID) [PMID 28162770]; NPM1 (BioGRID) [PMID 23402259]; NUDT21 (BioGRID) [PMID 24981860]; NUTM2F (IntAct) [PMID 35016035]; PAGE4 (BioGRID) [PMID 32698014]; PAK4 (IntAct) [PMID 29100370]; PAX3 (IntAct/BioGRID) [PMID 26186194, 28514442, 33961781]; PLK4 (IntAct/BioGRID) [PMID 24981860]; PPIL4 (BioGRID) [PMID 24981860]; PRMT1 (BioGRID) [PMID 34728620]; PRMT6 (IntAct/BioGRID) [PMID 23455924]; PTN (IntAct/HPRD) [PMID 16169070]; PYGM (BioGRID) [PMID 33961781]; RAF1 (BioGRID) [PMID 36244648]; RARA (BioGRID) [PMID 23402259].
SPIN1 interacts with RBM39 (BioGRID) [PMID 28302793]; RC3H1 (BioGRID) [PMID 30209976]; RC3H2 (BioGRID) [PMID 30209976]; RECQL4 (BioGRID) [PMID 29229926]; RICTOR (BioGRID) [PMID 35973513]; RIGI (BioGRID) [PMID 32513696]; RIN1 (IntAct/BioGRID) [PMID 31980649]; RIOK2 (BioGRID) [PMID 33961781]; RPL5 (BioGRID) [PMID 29547122]; SAR1B (BioGRID) [PMID 33961781]; SCNM1 (IntAct/BioGRID) [PMID 26186194, 28514442, 33961781]; SF3A3 (IntAct/BioGRID) [PMID 26186194, 28514442]; SLBP (BioGRID) [PMID 33961781]; SMURF1 (BioGRID) [PMID 23184937]; SNAI1 (BioGRID) [PMID 29331416]; SNX27 (BioGRID) [PMID 34315543]; SOD1 (IntAct/BioGRID) [PMID 29128334]; SPIN2B (IntAct/BioGRID) [PMID 26186194, 28514442, 33961781]; SPIN4 (BioGRID) [PMID 26186194, 33961781]; SPINDOC (IntAct/BioGRID) [PMID 26186194, 28514442, 33961781]; SSRP1 (BioGRID) [PMID 26186194, 35271311]; STK38L (BioGRID) [PMID 24981860]; SUPT16H (BioGRID) [PMID 26186194]; TCF3 (BioGRID) [PMID 22354994]; THRAP3 (BioGRID) [PMID 26186194].
SPIN1 interacts with TOPORS (IntAct/BioGRID) [PMID 26186194, 28514442, 33961781]; TP53 (BioGRID) [PMID 32807901]; UBE2M (BioGRID) [PMID 28581483]; UBL4A (BioGRID) [PMID 23246001]; UFL1 (BioGRID) [PMID 32807901]; VDAC1 (IntAct/BioGRID) [PMID 29128334]; VIRMA (BioGRID) [PMID 29507755]; VPS37C (BioGRID) [PMID 33961781]; VRK3 (BioGRID) [PMID 28927264]; WDR76 (BioGRID) [PMID 31353912]; YES1 (BioGRID) [PMID 33961781]; YRDC (IntAct/BioGRID) [PMID 26186194, 28514442, 33961781]; YWHAE (BioGRID) [PMID 20462248, 23472066]; ZGPAT (IntAct/BioGRID) [PMID 26186194, 28514442, 33961781]; ZNF324B (IntAct/BioGRID) [PMID 28514442, 33961781]; ZRANB1 (BioGRID) [PMID 35944360].